GINS4 (Homo sapiens): relations recorded in curated interaction databases

GINS4 interacts with AHCYL1 (BioGRID) [PMID 22939629]; AMTN (IntAct/BioGRID) [PMID 28514442]; ASL (BioGRID) [PMID 22863883]; BCAR1 (BioGRID) [PMID 33001583]; BIN3 (IntAct/BioGRID) [PMID 32296183]; BRD4 (BioGRID) [PMID 32416067]; CD2BP2 (BioGRID) [PMID 22939629]; CDC14B (BioGRID) [PMID 33961781]; CDC45 (IntAct/DIP/BioGRID) [PMID 19805216, 22374673, 23364835, 33961781, 34195792]; CSNK1G2 (IntAct/BioGRID) [PMID 28514442, 33961781]; CTNNBIP1 (IntAct/BioGRID) [PMID 32296183]; DCPS (BioGRID) [PMID 22863883]; DMAP1 (IntAct/BioGRID) [PMID 32296183]; DONSON (BioGRID) [PMID 28191891]; DUSP13A (BioGRID) [PMID 27432908]; DUSP13B (BioGRID) [PMID 27432908]; EIF5A2 (BioGRID) [PMID 33961781]; GINS1 (IntAct/DIP/BioGRID) [PMID 17417653, 17652513, 21705323, 26344197, 27592030, 33961781 and 1 more]; GINS2 (IntAct/DIP/BioGRID/HPRD) [PMID 16189514, 17417653, 17652513, 21705323, 22939629, 25416956 and 5 more]; GINS3 (IntAct/DIP/BioGRID) [PMID 17417653, 17652513, 21705323, 22939629, 26186194, 26344197 and 4 more]; GRK5 (BioGRID) [PMID 22952844]; GTF2E2 (IntAct/BioGRID) [PMID 28514442]; H2AC4 (BioGRID) [PMID 33961781]; H2AC8 (BioGRID) [PMID 33961781]; H2AX (IntAct/BioGRID) [PMID 28514442, 33961781].
GINS4 interacts with H3-3A (BioGRID) [PMID 33961781]; H3-3B (BioGRID) [PMID 33961781]; IGBP1 (BioGRID) [PMID 22939629]; IKBKG (BioGRID) [PMID 22939629]; KIF16B (IntAct/BioGRID) [PMID 32296183]; LAGE3 (BioGRID) [PMID 22939629]; LDHB (BioGRID) [PMID 22863883]; LHX8 (IntAct/BioGRID) [PMID 32296183]; LZIC (IntAct/BioGRID) [PMID 28514442]; MCM2 (BioGRID) [PMID 22374673, 27592030, 30392930, 33961781, 34195792]; MCM3 (BioGRID) [PMID 26344197, 34195792]; MCM4 (BioGRID) [PMID 34195792]; MCM5 (BioGRID) [PMID 26344197, 34195792]; MCM6 (BioGRID) [PMID 34195792]; MCM7 (IntAct/BioGRID) [PMID 26186194, 28514442, 33961781, 34195792]; MCMBP (IntAct) [PMID 22540012, 24299456]; NCDN (BioGRID) [PMID 22863883]; NUDCD2 (BioGRID) [PMID 22939629]; PAICS (BioGRID) [PMID 22939629]; PBX4 (IntAct/BioGRID) [PMID 32296183]; PDHA1 (BioGRID) [PMID 22863883]; POLA1 (BioGRID) [PMID 21705323]; POLD1 (BioGRID) [PMID 21705323]; POLE (BioGRID) [PMID 21705323]; PPIL3 (BioGRID) [PMID 22939629].
GINS4 interacts with PPP1R13B (IntAct/BioGRID) [PMID 32296183]; PPP1R2 (BioGRID) [PMID 22863883]; PRDX5 (BioGRID) [PMID 22939629]; PTP4A1 (BioGRID) [PMID 33961781]; RECQL4 (BioGRID) [PMID 19696745, 29229926]; RPA1 (IntAct/BioGRID) [PMID 24126761]; RPA2 (IntAct/BioGRID) [PMID 24126761]; RPA3 (IntAct/BioGRID) [PMID 24126761]; SIK1 (IntAct/BioGRID) [PMID 27592030, 28514442, 32296183, 32707033, 33961781]; SRSF9 (BioGRID) [PMID 22939629]; SSRP1 (IntAct/BioGRID) [PMID 28514442]; TIPIN (IntAct/BioGRID) [PMID 26186194, 28514442, 33961781]; TOX2 (IntAct/BioGRID) [PMID 28514442, 33961781]; TRIM67 (BioGRID) [PMID 36215168]; WDHD1 (BioGRID) [PMID 26344197]; YWHAZ (BioGRID) [PMID 22863883].
GINS4 is in a complex with GINS1 (IntAct/CORUM) [PMID 14681455, 17170760, 17467990, 17557111, 28071757]; GINS2 (IntAct/CORUM) [PMID 14681455, 17170760, 17467990, 17557111, 28071757]; GINS3 (IntAct/CORUM) [PMID 14681455, 17170760, 17467990, 17557111, 28071757].